# tRNA modification in the nucleus and cytosol

Organism: Homo sapiens
Source: miEAA, miRPathDB Reactome mature

microRNAs (1):
hsa-miR-1286
